Disease: atrial fibrillation
Species: Homo sapiens
Database: GenCC gene-disease validity submissions
Identifier: MONDO:0004981

Genes (6):
- KCNE1 (potassium voltage-gated channel subfamily E regulatory subunit 1): limited (autosomal dominant, Ambry Genetics)
- KCNE5 (potassium voltage-gated channel subfamily E regulatory subunit 5): limited (x-linked, PanelApp Australia) PMID:16054468 PMID:18313602
- LMNA (lamin A/C): moderate (autosomal dominant, Ambry Genetics)
- MYBPC3 (myosin binding protein C3): limited (autosomal dominant, Ambry Genetics)
- SHOX2 (SHOX homeobox 2): limited (autosomal dominant, PanelApp Australia) PMID:30443179
- SOX4 (SRY-box transcription factor 4): limited (autosomal dominant, Ambry Genetics)

Shown not to apply (1):
- SCN3B (sodium voltage-gated channel beta subunit 3): disputed evidence (autosomal dominant, ClinGen) PMID:19796257 PMID:20042427
